Disease: Familial Natural Short Sleep 3
Species: Homo sapiens
Database: Rat Genome Database disease ontology annotations
Description: An autosomal dominant condition characterized by a lifelong tendency to sleep only 4 to 6 hours per night while still feeling well rested and without impaired cognitive function. Caused by heterozygous mutation in the NPSR1 gene on chromosome 7p14.
Identifier: DOID:9009388
Synonyms: FNSS3
Parent terms: is a Short Sleep
Evidence codes: IAGP association of genotype and phenotype

Genes annotated directly (1):
- NPSR1 (neuropeptide S receptor 1): IAGP from OMIM
